cerebellum structural organization
Sus scrofa, Gene Ontology annotations

The process that contributes to the act of creating the structural organization of the cerebellum. This process pertains to the physical shaping of a rudimentary structure. The cerebellum is the portion of the brain in the back of the head between the cerebrum and the pons. The cerebellum controls balance for walking and standing, modulates the force and range of movement and is involved in the learning of motor skills.

Identifier: GO:0021589
Synonyms: cerebellum structural organisation
Parent terms: is a anatomical structure arrangement; part of hindbrain structural organization; part of cerebellum morphogenesis
Aspect: biological process
Evidence codes: IEA electronic annotation

Genes annotated directly (1):
- HSPA5 (heat shock protein family A (Hsp70) member 5): involved in, IEA
